Organism: Mus musculus
Source: miEAA, miRTarBase mature

microRNAs (4):
- mmu-miR-340-5p
- mmu-miR-24-3p
- mmu-miR-17-5p
- mmu-miR-149-5p

microRNA set: Ugcg
